NANOGNB (NANOG neighbor homeobox)
Homo sapiens, ChEA3 tissue library, urinary

Content: genes co-expressed with the factor in samples of this tissue

Co-expressed genes (300):
RPL6P8, SETP8, AC013267.1, SPDYA, GUSBP5, RP11-810D13.1, SLC9B1P2, TEDDM1, ZNF90P1, RP11-564A8.8, CH17-13I23.1, RP5-1056L3.3, TM4SF20, AC069213.4, IQCF4P, ABCG5, RP4-728D4.3, EEF1B2P7, AC090960.1, ZNF684, TEX55, ASZ1, FABP2, AC006026.1, NME9,
TSPYL6, RP11-271C24.3, HNRNPA3P12, UBE2U, AL590235.1, AC092641.2, ASB14, ATP6V0E1P2, ANAPC1P1, AC016772.4, RP11-362F19.2, RP11-531F16.3, SPAM1, RP11-4K3__A.3, TBCAP3, RP11-299J3.6, RP11-305E17.4, RP11-7G12.1, AC073052.1, HSPE1P25, MGAT4EP, OR7E66P, ADCY10, RP11-101O6.2, BOLA2P2,
RP11-1008M1.1, RP5-837O21.2, RP11-293K19.1, PABPC1P1, SETP12, FNBP1P1, TMPRSS12, G6PC2, RP11-537I16.2, MTND4LP13, GMCL1P2, SLC25A6P3, RP11-608O8.2, RPL6P2, AC006994.3, AC104651.3, SLC9B1, PRORY, RP11-580P21.1, MTND2P29, ZCWPW2, RP11-639F1.3, RPL23AP23, RP11-17G11.1, RP11-231P20.6,
SEPTIN14P4, EIF2S2P5, MTCO3P44, RP11-20I20.1, RP11-420J11.1, RP11-142L1.3, OCLM, ENO1P3, RP11-392O18.2, C3orf49, PTGES3P2, HMGN1P8, CD160, CCDC158, NIPA2P2, PP2D1, RP11-310N16.1, OR7E117P, RP11-780M14.1, FABP7P2, CYP51A1P1, ACTR3BP4, RPS26P15, RP11-730A19.5, MRPS18AP1,
RP11-568G11.5, RPL23AP30, CCR9, HNRNPA1P39, RPL29P7, RP11-102M11.1, DUTP1, RP1-39G22.4, RP5-966M1.7, RP11-341G5.2, CFAP299, RPL7P8, FLACC1, MRPL57P3, YIPF7, FTOP1, RP11-359H3.4, RP11-466F5.4, PABPC1P7, DUXAP1, LIPT1, RP4-700A9.1, TRIM60P14, RP11-203F10.6, PPP1R8P1,
RP11-20O24.1, RP11-731J8.1, AC144530.1, LEKR1, MTND4LP9, APOBEC4, ATG12P2, RP4-566D2.1, AC108938.3, RP11-537E18.1, HTR5BP, WDR64, RP4-603I14.3, SETP10, RP1-206D15.5, C2orf15, AC097721.1, RP11-343H5.4, RPL18AP7, RP11-211A18.2, HSPA8P19, GJD4, RP11-529H22.1, AC073069.2, DDX50P1,
GRK4, AC066615.1, CALR4P, RP11-453E17.4, AC068724.1, SDHCP3, RP11-431K24.2, OR4F13P, AK2P2, GAPDHP49, NPM1P39, VPS26BP1, RP4-635A23.4, CLHC1, RPSAP16, LAMTOR5P1, OR13G1, RPL7P17, AC016909.2, RP11-588L15.1, RP11-624D20.1, RP11-201O14.1, MTAPP2, GS1-304P7.1, RP11-690I21.1,
CBX5P1, EEF1A1P25, P2RY12, RP11-421K23.1, RP11-130L8.3, RPL7P15, RP11-562I5.1, RP11-214J9.1, RPS15AP10, DUTP6, KCNMB3, MORF4L1P1, FTH1P20, LRRC34, AGBL4, FCF1P8, RP11-638I8.1, HNRNPA1P24, NPHP1, RPL23AP36, RP11-420C9.1, OR7E21P, ZG16, TAFA1, AC018892.3,
DYDC1, RPL14P3, AL353662.1, MTND5P16, HSPE1P13, PTPN2P1, AC010886.2, RP11-390G14.1, CETN4P, PDCL3P4, RLIMP2, MTATP8P1, BANF1P4, RP4-581O6.1, CRIPTOP6, RP11-214O14.1, SULT1C2P2, RP11-814E24.3, RP11-568K15.2, RP11-330C7.3, AC066692.3, CFAP276, FTH1P3, RP11-93M12.1, MIX23P3,
AL365181.1, ASB17, EFHB, AF111168.1, RP11-255E6.5, MTND4P11, CORT, KLHL2P1, CTD-2206N4.4, RP11-365D23.4, VDAC1P13, EEF1A1P32, POLN, AL356289.1, EIF2S2P2, RGPD4, CIMIP5, AC104058.1, AC006335.11, AC008171.1, DNAJC19P7, RP11-597D13.7, RPL21P23, SYCP1, TMEM210,
LRRC37A5P, CIAO2AP2, RP11-490K7.4, RP1-217P22.2, CIR1P2, PDC, GAPDHP39, MTND4P23, LDHAP2, ALMS1P1, NDUFB4P1, MISO1, AC007919.19, LRIT3, RP11-296O14.2, RP11-568G11.4, CNN2P8, UQCRHL, RP11-206F17.2, RP4-706A16.3, GTF2A1L, RP4-657E11.10, RBM43P1, RP11-545A16.3, RPL17P17,
PNPLA5, LRRC66, AC136289.1, NKIRAS1, AC008565.1, NPM1P41, HNRNPKP4, ELOCP19, NAP1L4P1, RP11-452N17.1, RP11-475E11.2, RP11-386I14.3, MTCO2P29, RP11-315D13.1, LYG2, AC133141.1, SNX5P1, RPS24P8, RP11-225N10.3, USP17L23, CATSPERT, NR1I3, PRORSD1P, RPL12P15, NDST3
